Organism: Candida albicans SC5314
Source: Gene Ontology annotations
Aspect: molecular function
Evidence codes: IBA biological aspect of ancestor

Genes annotated directly (2):
- CAALFM_C114500CA (polyamine acetyltransferase): enables, IBA
- CAALFM_C201570WA (uncharacterized protein): enables, IBA

GO term: aralkylamine N-acetyltransferase activity
Catalysis of the reaction: a 2-arylethylamine + acetyl-CoA = an N-acetyl-2-arylethylamine + CoA + H+.
Identifier: GO:0004059
Parent terms: is a N-acetyltransferase activity
